FEZF1 (FEZ family zinc finger 1)
Homo sapiens, ChIP-Atlas target genes

Method: ChIP-seq peaks within 1 kb of the transcription start site, averaged over public experiments; at most 1,000 genes are listed

Genes ranked by mean peak score (1000):
TTI2, AAAS, ZNF444, DAPK3, MAP4, SETD7, CREM, ORAI3, HOXA3, EGFR, LNPEP, ARL15, GPR158, HSD17B4, LTBP1, DUSP6, HP1BP3, NCOA7, CMKLR2, PRXL2A, HOXA9, PWWP2A, MRPL33, HOXC5, EFCAB14,
MAP2K5, PPP1R15A, PPP1R13L, POLR1G, TACC2, RNF145, COLEC12, PABPN1, EXTL2, DNAJC16, SERTAD4, ITGB3BP, EFCAB7, ZNF285CP, ZRANB3, R3HDM1, MARK1, CPN2, HES1, VMP1, PTRH2, GFRA3, TIGD1, EIF4E2, TLE3,
IGFL4, EPC1, JMJD1C, EYA1, SREK1, DRC8, ZNF613, TLE1, FHL1, QSER1, IL17F, PWWP3A, NR2F2, WDR7, SFR1, NUP42, CEP85L, SEMA3C, RAB4A, ECPAS, PKIA, MRPL45, CUEDC1, CDC50A, SFSWAP,
RSL24D1, VWA5B1, ZC3H3, GTPBP3, ARL14EP, GATA6, SYCP2L, SPRY2, MFSD6, ZNF570, ZNF569, TPGS1, RASSF2, PCGF2, OGFRL1, PBK, KRT13, HOXB13, CUL7, ARRDC4, ZBTB38, KIAA0319, PJA2, H2BC15, H2AC15,
MAPK7, B9D1, MEF2C, TAF12, BARHL2, SMOC1, COQ10B, EIF1AX, POLDIP3, SLC38A1, GPR183, STAM, RNF187, PIN4, ZNF248, PAIP2B, MYL6, ZNF687, MAD2L1BP, GTPBP2, BFSP1, NAGPA, WDR89, ANKRD17, PCNA,
CDS2, ZNF503, SLC30A10, MTARC1, PDCL3, ARF6, HOXB4, CXCL2, H2AZ1, ITPR2, ZFHX4, HEPHL1, GBA1, CAMK2D, TP53BP1, PIK3R3, NDFIP2, NFIB, CEP350, RAP2C, STRIP1, CFAP20, FDXR, DLC1, CGA,
MXI1, POLR2B, NOA1, LMAN1, CPNE8, HSD17B11, MICOS10-NBL1, MICOS10, CACHD1, ATG7, DOCK5, STMND1, CBLB, PPIP5K2, GIN1, TRAF3IP2, PTPRD, TANC1, DNAJC12, PKD2, TOE1, MUTYH, TRAPPC8, RBFOX2, RPL24,
TSPAN12, NUP85, MRTFB, REV3L, LIMA1, MYPN, FAM174A, NSUN4, NR2F1, NIBAN1, KIF23, DERL3, CDADC1, STAT3, SIN3A, ENAH, TTC21B, PKIB, ATG9A, ANKZF1, ZNF322, PDE10A, SLC39A1, CREB3L4, TTYH3,
PRPF8, HES4, ZNF232, FAAP20, PANX1, TTF2, NPAS1, G3BP1, CBX1, CASC3, BIRC3, SLC11A2, FRMPD2, MRPS28, TFPT, PRPF31, HNRNPL, SLC46A3, ZNF589, SIDT2, SHC1, CKS1B, LRIG3, CSNK1A1, CUTC,
COX15, PSMD8, MSH5, RABGAP1L, CENPF, DDX3X, RPLP2, SGMS2, POLR3A, CFAP20DC, DNASE1L1, SLC30A7, HOXA4, RPL15, PANK1, SPDYE14, SPDYE10, RARB, ZCCHC8, PDE4D, SERPINB1, ARL6IP5, TNC, CITED2, SLAIN1,
LY6K, KRT15, CYTH1, H2AZ2, YEATS4, POLR1F, RANBP3L, TMEM222, SP1, PAPOLA, CYP4X1, ACVR2A, TBL1X, TSHZ2, MTHFD2, ZCCHC3, PHLDA1, TMPO, BICDL1, GAPDH, PTCH1, PEA15, PRSS23, ZC3H14, PRPF38B,
HOXB3, CMC2, HOXD3, ACACA, SPAG8, PIK3CB, CANX, PPP2CB, PLEC, TBC1D9, CSPP1, TOB2, CALM2, FAM222B, STAT6, PRKAR1A, GRSF1, CCSAP, TCEANC, ICE2, UBXN2A, INTS3, CARD6, SRPK2, KICS2,
COL13A1, KAT2B, VMAC, NDUFA11, SOS1, EFNA5, CSRNP3, STAT1, SPTBN1, PATJ, NUP54, BAZ2A, PPM1L, BMI1, NECAP1, NEBL, HNRNPH1, UQCC4, ZNF821, LRBA, TXNL4B, DHX38, SLC39A8, ZNF169, POLR2M,
IFNLR1, VEZT, FGD6, AGTPBP1, ZNF324, ELF2, SLC41A2, MRPS24, PPP2R5C, STK35, ZNF630, C22orf39, ACVR1, ARHGEF6, OSGEP, APEX1, TBC1D1, FILIP1, CORO2A, CC2D1B, AKAP13, CTDSP1, SPATA24, PRRT4, PRKCE,
TOP2A, ARHGAP24, UBQLN4, LAMTOR2, DPH1, SNCAIP, H3C6, ZNF783, NLGN1, GGTA1, ANO4, POLD1, POLR2J3, FBXW7, PLEKHG1, LRRC1, EMX2, WRN, PURG, FOXP2, UBFD1, PHF12, FAM111B, EARS2, TESK1,
SELENOH, TSLP, TASOR, HOXB8, ACSL1, DLX1, ZNF292, MRPL55, CRELD1, CDS1, EYA2, PRKG1, PAQR7, ITPR1, EBF1, XKR8, SKIDA1, UBE2M, MYO10, ITGAV, FREM1, CENPH, GNAL, SNAPC5, MPPED2,
SNX9, DHRS3, ZBTB48, PEX2, NRBF2, MBNL1, RBX1, EPB41L3, MRPL34, CDK2AP1, ZBTB20, PIP4P1, LOC100129484, GPRC5A, CHMP4B, UBE2R2, ZBTB10, MCAM, ROCK1, BBS12, SLC1A3, LRCH3, VIM, DACH1, ZDHHC14,
DPP3, BCL10, UBAP2, PRDM10, NFYA, ZNF184, PRDM6, KSR2, DDIT3, TRIM36, SASH1, RAVER1, STRN3, GPATCH2L, AP4S1, SOX4, TMEM9, PTPRG, NRL, DCAF11, GABPB1, VDAC3, KAT6B, CTDP1, RPS4X,
TTBK2, GALNT12, PXK, FLOT1, SCYL3, COX20, MANEA, D2HGDH, CUTA, TXLNB, BCL9, MCM10, CHD9, BPGM, STX6, ZNF608, HADH, ETS2, PTPN13, HIGD1A, KCNH1, ZBTB18, ANXA3, WDPCP, TNK2,
MDH1, GINS1, ZNF549, P2RX6, EMP1, RHEBL1, ALKBH2, NOL8, CENPP, GNPAT, FSAF1, WBP1, CDK4, EPRS1, CORO1C, ZNF718, ARHGEF7, MDFIC, RASGRP3, GFER, ZNF850, WASF2, ACP3, HOXB9, NFIA,
TRAF4, TTC39A, SLC43A1, GRB10, SLC17A2, NEDD9, TMEM230, SKAP2, EFNA1, SPART, FAM3C, WASHC5, NSMCE2, DYNLT3, YAP1, TIPRL, RPS5, UBAP2L, LTAP1, GAR1, AGO3, TSN, GPX1, C1QL3, COG7,
NME1-NME2, NME1, TUFT1, ING4, SMAD3, ABCD2, SMG9, JADE1, IGF2BP3, ZEB1, SLC60A2, HOMEZ, BCAR1, ADAM15, CALM1, OTOGL, HSPB1, PARD6B, ITGB6, NAP1L1, PAFAH1B1, USP40, MAP2K6, TNFSF18, NF2,
CXADR, SMAP2, PARK7, NAV2, MXRA7, ZNF324B, PDIA5, NADK2, FKBP5, PGM2, PAXBP1, NRSN2, HOXC6, TPP2, CTU1, SLC39A14, NEIL2, GDF11, TBC1D23, BRWD1, ZNF417, STING1, CNOT2, OGA, RAI2,
LBX1, COQ7, ETV1, ACYP2, HNRNPUL1, CYP20A1, PYROXD2, PEX5, SIAH1, COBLL1, PPIL3, NIF3L1, XPO6, ANXA9, NHEJ1, DIAPH1, ACTA2, PAX6, COMMD3-BMI1, COMMD3, G0S2, EIF2S3, CREB5, SLC35F1, JMY,
HAUS5, PKP2, PDLIM5, DUSP3, ZNF571, ZNF540, SCN3B, EOLA2, SPTBN4, GUCY1A1, BLVRB, MRPL15, LRRC37B, LMNB1, THAP7, TNRC6B, PITX2, LAPTM4A, HOGA1, PIGW, MYO19, MOB1B, MDM2, SENP8, NPNT,
NATD1, SNRPD3, RUNDC3B, GUCD1, NDE1, MARF1, ARID1A, CUL1, TERF2IP, KARS1, TRIM2, SLC7A2, SEMA6D, HOXD8, RNF31, PSME2, FEM1A, ADD3, S1PR1, HOXC4, FBXL17, R3HCC1L, MPC2, DCAF6, CAMKK1,
PEX6, HHAT, DUT, USP43, GPR137, ASPH, ARHGAP20, ANXA2, REXO4, MED27, LRP6, ZNF449, NRP2, ANP32A, MS4A8, TMEM181, MCC, SH3RF2, PIP4K2B, TES, UCHL3, COMMD6, USPL1, OTUD7A, HMGB1,
PTCH2, PIP4K2A, TMEM217, TBC1D22B, BRMS1L, SPCS3, NDST4, GPCPD1, ZBTB8B, SEPHS1, FOXB1, CPT2, SLC25A45, IBTK, PALLD, HAGH, FAHD1, SLC35D1, SMG7, RGPD6, RANBP3, C3orf52, ANKRD13A, ZNF438, TXNDC9,
TTC13, SPOP, EIF5B, MTAP, ZEB2, TBC1D10B, SGSM3, RPAIN, NUP88, MYL11, LKAAEAR1, TRIP4, FABP2, CYP21A2, UTP3, TANC2, GTPBP1, EIF3E, ATP2A1, MDGA1, CCT8, UBR2, SLC44A1, FKBP7, DDX50,
DIS3L2, GLUL, CMTM6, UGGT2, SPECC1L, HSPA12A, ENO4, CD164, ZNF426, ZNF2, NEDD4, P4HB, FIGN, ANKRD13B, CPVL, USP9X, ILRUN, CENPI, SCMH1, PPEF1, NUDT15, SIRT1, RFFL, HMOX1, ZNF233,
ZMPSTE24, PNP, NR4A3, PRRT2, GPBP1, ZNF140, DPH5, CALD1, APOBEC3C, TRMT2A, TGFB3, RANBP1, PSMC4, KIT, DIMT1, BTN2A2, COQ5, PGBD4, MTREX, EMC7, DHX29, SNAPC3, RBM28, PDCD4, TCP11L2,
SYNE3, MIER1, HSPH1, DNAI4, SOX5, PRKCA, HYAL2, CIMIP6, MC1R, UBLCP1, CEMP1, LRRC20, EPHX4, ABHD2, ILF3, MVD, NTN4, MTCL1, CLASP2, TOPBP1, TF, SV2C, PANK2, TSPAN5, SACM1L,
CATSPERG, AK2, ADAMTS15, RXRA, MTIF2, MRPL48, IRX3, IRAK1BP1, EIF2S1, ATP6V1D, ADAMTS1, SKIC3, FOXJ3, ARSK, RPL37, PDPR, GGT1, ANKRD36C, OXA1L, TUBA1B, GBF1, LAMA4, DRG2, USF1, TRPC1,
TNIP1, RSPH4A, MRPS31, INTS10, MTRFR, PRUNE2, NR1D1, ANK1, FBXO11, DDIT4, AJUBA, GOLGA1, EIF4A2, RLIG1, ZNF641, ZNF230, ATP6V0D1, RGS16, MCUB, NACA, LRRC49, LONP1, LARP6, CATSPERD, WDR74,
TXLNA, HNRNPDL, FBXL3, ENOPH1, ACOT9, TIMM17B, PQBP1, FNDC3A, SPAG9, SLC2A12, SLC1A5, ARHGAP45, TXNRD1, TRIB3, AKR1B1, WDR46, PFDN6, MAN2A1, GPR137B, ATRNL1, HERC5, NDUFS7, BMP4, MRPS33, LTN1,
PAFAH2, CYCS, MTF2, H2BC21, H2AC20, ZNF302, UBE2Q2, TGIF1, CCDC184, ATP2C1, ALDOA, SACS, SLC25A16, HMBOX1, GABARAPL1, FREM2, FOCAD, FAT4, KRT80, FRAT1, TEX19, SLC7A11, BMPR1B, APLN, SLC39A9,
NFKBIL1, MAST2, ERH, ATP6V1G2, VPS33B, OCEL1, E2F2, FAM156A, CA11, ANKRD28, TUT1, RUVBL2, NUCB2, GYS1, UBE2D3, KATNA1, CCNE1, KDM5C, CPNE2, ATOX1, AHCYL2, ADPRHL1, ISG20, CHMP1B, CAPN7,
C10orf88, ZMYM4, SPACA6, NFE2L2, KIAA1217, CEBPG, CACNB2, L2HGDH, DMAC2L, SLC9A6, ATP6V0B, ACTL6A, INTS4, SMG8, GABBR1, ELL2, TNFRSF10D, STX18, GTF2H2C_2, EED, STN1, SLC12A2, CLPTM1, ZNF335, FUBP1,
DNAJB4, SDE2, PRR14, PLEKHG5, KBTBD7, THUMPD3, MED9, MYO9B, LGALS8, HAUS8, SLC39A12, SF3A1, CCDC157, ADAR, ZKSCAN2, SLC35A3, RTTN, MPZL3, GLIS1, COX7A2, BTG1, PRKAG2, MTR, CD276, RPSA,
POLR3G, MBLAC2, PYM1, MARS1, LRP2, ARHGAP9, GPATCH8, RPA2, NAA38, CYB5D1, CPSF6, PEX3, MPC1, IL6ST, ADAT2, RNF40, MIDEAS, COX6C, CFAP119, ARFGEF2, FRA10AC1, TNFRSF19, NAT10, BRI3, SLCO5A1
